Organism: Danio rerio
Source: Gene Ontology annotations
Aspect: biological process
Evidence codes: IBA biological aspect of ancestor; IEA electronic annotation; IMP mutant phenotype

Genes annotated directly (1):
- cad (carbamoyl-phosphate synthetase 2, aspartate transcarbamylase, and dihydroorotase): acts upstream of or within, IMP PMID:15937129 | involved in, IEA; IBA

Genes annotated directly: involved in, IEA (4):
- cmpk1 (cytidine/uridine monophosphate kinase 1)
- cps1 (carbamoyl-phosphate synthase 1, mitochondrial)
- dpyda (dihydropyrimidine dehydrogenase a)
- umps (uridine monophosphate synthetase)

GO term: 'de novo' pyrimidine nucleobase biosynthetic process
The chemical reactions and pathways resulting in the formation of pyrimidine nucleobases, 1,3-diazine, organic nitrogenous bases, beginning with the synthesis of a pyrimidine ring from simpler precursors.
Identifier: GO:0006207
Synonyms: 'de novo' pyrimidine base anabolism; 'de novo' pyrimidine base biosynthesis; 'de novo' pyrimidine base biosynthetic process; 'de novo' pyrimidine base formation; 'de novo' pyrimidine base synthesis
Parent terms: is a pyrimidine nucleobase biosynthetic process
